Jdp2 (Jun dimerization protein 2)
Mus musculus, DoRothEA, low-confidence levels D and E

Confidence scale: A (highest, curated) to E (lowest, predicted from motifs or co-expression)

Confidence E, negative mode of regulation (2):
- Atf3 (activating transcription factor 3)
- Ddit3 (DNA-damage inducible transcript 3)

Confidence E, positive mode of regulation (512):
Dedd, Tram2, Gpsm3, Ppp2r5b, Samd7, Pabir2, Frmd6, Trpv2, Ctrb1, Mmp23, Ccdc92, Lyg2, Plekho2, Rab4a, Abcc3, Samm50, Lyrm9, Or5b111, Smg9, Bag2, Tsc22d3, Or5b112, Tmem156, Fcgrt, Adck1,
Oaf, Ttc39a, Plekhm1, Tnfsf12, Zeb2, Dlc1, Ankrd13b, Ca3, Igfbp6, Depdc5, 5031439G07Rik, Arhgap22, Tns1, Med23, S100a6, Rassf1, Cfd, Fbln2, Samsn1, Dok2, Iffo1, Scara5, Nrros, Gpr153, Epha2,
Sun1, Ccdc102a, Ssbp4, Nscme3l, Gpnmb, Syde1, Aatk, Yae1d1, Chrnb4, Emp3, Ptprm, Phlda2, Pycard, Pecam1, Ier5, Plekhg3, Twist2, Ergic1, Letm2, Or5b109, Or5b108, Slc67a1, Osbpl8, Cadm2, Rftn2,
Ntan1, Mex3d, Plcz1, Trp53i13, Dicer1, Spink11, Slc25a19, Itgam, Shf, Clu, Ada, Gimap4, Tns2, Slfn3, Aebp1, Cavin1, Dexi, Tfe3, Or5b107, Ncf4, Krtap5-2, Fbln1, Rere, C1qtnf2, Rpp25,
Map3k3, Slc4a4, Plekhb1, Clec11a, Apobec1, Eln, Kdm8, Hspa12b, Slfn4, Dok1, Trappc5, Mcc, Pnma8b, Pclo, Rims1, Creb5, Phf24, Rab29, Pxdc1, Lyst, Rab3il1, Zbtb40, Mob3a, Rpl24, Cercam,
Map1s, Sh3gl1, Arrdc2, Abt1, Or5b104, Dbn1, Gzmf, Smyd3, Dpt, Adgrg4, Slc9a1, Slc1a7, Avpr2, Gpr87, Ssc5d, Mmp28, Josd1, Ptch2, Glipr1l2, Dop1a, Cdc42ep1, Slc16a2, Isyna1, Lyl1, Bcl6b,
Cyth3, Itprip, Ccdc88a, Crlf2, Tgfb1i1, Cables1, Pard6a, Clpx, Arhgef2, Cnn2, Ighmbp2, Pkdcc, Cst3, Asb9, Dennd2a, Bst2, Elf1, Arap3, Rras, Tal1, Ddx3x, Tmem150b, Slc9d1, Epb41l2, Tceanc,
Saal1, Prss36, Sptbn1, Kank2, Anxa1, Kif18a, Or5b105, Il17d, Irf2bp2, Krt5, Pgr, Gcnt2, Pmp22, Cnrip1, Numbl, Ccnd3, Fmnl1, St3gal2, Or5b96, Bhlha15, Chrna6, Krtap4-7, Cpne2, Ehbp1l1, Arid1a,
Rasgrp4, Rilpl2, Procr, S100a13, Or5b3, Osbp, Fam89b, Tamalin, Mfge8, Ptk2, Dcn, Spred2, Tsks, Grin3a, Sult5a1, Adap2, Pkn1, Rusc1, Cst5, Rnf130, Pld3, Wtip, Ccnd2, Whrn, Socs4,
Ing4, Svbp, Msx1, Slfn2, Pcdhb13, Or5b99, Smad6, Chek2, Itgb1bp1, Ap2a2, Dnajb1, Stxbp1, Plxnd1, Spink10, D1Pas1, Pcgf2, Prr14, Wipf1, Sik3, Tmem100, Lamtor4, Kera, Ddah2, Itgb5, Slc22a17,
Cntfr, Krtap27-1, Hhipl1, Fez1, Or5b100, Mtmr2, Or5b106, Rcn3, H4f16, Ankrd6, Map3k19, Il36a, Slc15a3, Krabd3, Or6c75, Camkk2, Daglb, Fbln5, Podn, Slc25a43, Lhx6, Bcr, Acap3, Celf1, Glis2,
Qsox1, Insyn1, Lat2, Pcsk5, Tnip3, Rgs2, Chst12, Sh2d4a, Arhgef40, Gzmg, Vcam1, Dusp6, Or5b102, Islr, Cmtm1, Vps35l, Nenf, Mical2, Cd1d2, Gas2l1, Csf1, Spinkl, Agap3, Siah2, Tspan4,
Ppp1r15a, Llgl1, BC055324, Rgs22, Vat1, Spindoc, Irak3, Aip, Gba2, Gspt1, Tnfrsf14, Arrb1, Gzme, Mrln, Stap2, Tinagl1, Arrb2, Ddb1, Dram1, Plekhg5, Zfp438, Or5b101, Cald1, Ccm2, Fli1,
Csf1r, Jmjd6, Spic, Cacnb4, Dagla, Gsn, Bmal1, Vps37b, Klf2, Cnpy4, Tet2, Emilin2, Xpo6, S100a10, Cldn15, Gzmk, Hoxb2, Palm, Prr29, Cmtm3, Dynlt4, Prom1, Igf2bp3, Colgalt1, Tmc5,
Vsir, Tssc4, Magee2, Slc16a5, Col6a1, Calhm2, Radil, Ucn2, Vopp1, Ppp1r18, Plac9, Rin1, Jund, Gal3st4, Slc27a3, Csf3, Hbp1, Ddr2, Elavl2, Or5b113, Renbp, Zng1, Anapc5, Ier5l, Col6a2,
Aqp1, Usf2, Accsl, Proser2, Rassf2, Pmch, Ugp2, Cep128, Tmem200b, Srgap2, Shc4, Camta1, Fgfr1, Gdpd5, Hic1, Syne2, Fstl4, Mxra8, Col5a1, Zcrb1, Plk3, Fes, Hdac9, Mknk1, Cd1d1,
Clec3b, Dnm1, Otub2, Cmklr1, Ephx1, Ccn5, Bcl2l14, L3mbtl4, Ppm1m, Igf2bp2, Tusc3, Hs6st1, Sipa1, Rrm2, Grcc10, Vill, Rara, Ehd2, Cdc42ep2, Gzmn, Txndc8, Fam20a, Caps2, Erc1, Zbtb46,
Ltbp4, Coro2b, Usp18, Hyal3, Spon2, Ctdsp1, Or51t4, Tmprss3, Bzw2, Tnxb, Wapl, Ppp1r14a, Scarb1, Gria1, Marveld1, Ddx3y, N4bp3, Srrm3, Sh3rf2, Zbtb47, Arc, Fam167a, Evc2, Or5b97, Nfkbid,
Fkbp10, Metrnl, Mmp19, Abhd14a, Lasp1, Mapk7, Hspb2, Ift38, Ubxn6, Efcab5, Anapc10, Cygb, Antxr1, Afp, Gzmd, Tgfb1, Sacm1l, Tsc22d1, P4ha2, Kcnma1, Gpatch2, Mok, Abcd3, Il31ra, Scn1b,
Rhbdf1, Slfn1, Elmo1, Nos2, Rapgef4, Focad, Cdr2l, Lamb2, Olfml3, Ski, Myh13, Arhgap45, Six2, Timp2, Htra3, Fbxo17, Lmna, Sfxn3, Sdsl, Scarf2, Vim, Dse, Rasip1, Igsf21, Crip1,
Hcfc1r1, Ubtd1, Ctbp1, Adam33, Hyal2, Chn1, Klc1, Gdi1, Mob3c, Odad3, Fyn, S100a4
